microRNA set: NONHSAG047792
Species: Homo sapiens
Database: miEAA, NPInter precursor

microRNAs (1):
hsa-mir-320a
